TLR1/2/6 -> NF-kB Signaling
Homo sapiens, Enrichr library Elsevier Pathway Collection

Set type: genes taking part in a curated pathway
Resource: http://www.transgene.ru/disease-pathways/

Genes (13):
- AKT1 (AKT serine/threonine kinase 1)
- CDC42 (cell division cycle 42)
- IRAK1 (interleukin 1 receptor associated kinase 1)
- IRAK4 (interleukin 1 receptor associated kinase 4)
- MAP3K7 (mitogen-activated protein kinase kinase kinase 7)
- MYD88 (MYD88 innate immune signal transduction adaptor)
- NFKBIA (NFKB inhibitor alpha)
- PDPK1 (3-phosphoinositide dependent protein kinase 1)
- RAC1 (Rac family small GTPase 1)
- TLR1 (toll like receptor 1)
- TLR2 (toll like receptor 2)
- TLR6 (toll like receptor 6)
- TRAF6 (TNF receptor associated factor 6)
